# keratinocyte differentiation

Organism: Homo sapiens
Source: Harmonizome dataset GO Biological Process Annotations 2015
Set type: biological process

The process in which a relatively unspecialized cell acquires specialized features of a keratinocyte. (Gene Ontology, GO_0030216)

Genes (55):
SPRR2A, TXNIP, MED1, MADCAM1, JAG1, ST14, LATS2, LATS1, SPRR2G, ADAM9, ACER1, SPRR2F, RBPJ, EREG, CASP3, AKR1C3, YAP1, TGM3, SCEL, CSTA, WNT5A, SPRR1A, EPHA2, FOXN1, PIP5K1A,
IVL, ANXA1, SPRR3, SAV1, TGM1, SPRR2B, STK4, KRT16, TP63, LORICRIN, CDSN, KRT10, INTU, FLG, MAP2K1, EVPL, WNT16, DSG4, SMARCA4, S100A7, POU2F3, DSP, TSG101, NOTCH1, CERS3,
PAX6, IRF6, SPRR1B, CLIC4, POU3F1

Link: http://amigo.geneontology.org/amigo/term/GO:0030216
